Curated Gene Ontology annotations of one organism
Evidence codes: ISS sequence or structural similarity

mitochondrial inner membrane (cellular component, GO:0005743)
- MT-CYB (Cytochrome b): located in, ISS

Organism: Proechimys simonsi
